Upper motor neuron dysfunction
Homo sapiens, DisGeNET, all sources

UMLS: C1839042
Class: Pathologic Function

Score 0.1 to 0.3 (16):
- CAPN1 (calpain 1)
- GRN (granulin precursor)
- HEXB (hexosaminidase subunit beta)
- HNRNPA1 (heterogeneous nuclear ribonucleoprotein A1)
- HNRNPA2B1 (heterogeneous nuclear ribonucleoprotein A2/B1)
- MAPT (microtubule associated protein tau)
- PSEN1 (presenilin 1)
- SPTBN2 (spectrin beta, non-erythrocytic 2)
- VCP (valosin containing protein)
- SQSTM1 (sequestosome 1)
- FIG4 (FIG4 phosphoinositide 5-phosphatase)
- CHMP2B (charged multivesicular body protein 2B)
- TREM2 (triggering receptor expressed on myeloid cells 2)
- TMEM106B (transmembrane protein 106B)
- RBM28 (RNA binding motif protein 28)
- C9orf72 (C9orf72-SMCR8 complex subunit)
